Organism: Candida albicans SC5314
Source: Gene Ontology annotations
Aspect: biological process
Evidence codes: IDA direct assay; IMP mutant phenotype

Genes annotated directly (19):
- ACO1 (aconitate hydratase): acts upstream of or within, IDA PMID:11681208
- ADH1 (Adh1p): acts upstream of or within, IDA PMID:1777830; IDA PMID:11681208
- CDC19 (pyruvate kinase): acts upstream of or within, IDA PMID:11681208
- ECE1 (candidalysin): acts upstream of or within, IMP PMID:37819761
- ENO1 (phosphopyruvate hydratase): acts upstream of or within, IDA PMID:10334952; IDA PMID:11681208
- FBA1 (fructose-bisphosphate aldolase): acts upstream of or within, IDA PMID:11681208
- HSP70 (Hsp70 family chaperone): acts upstream of or within, IDA PMID:11681208
- IMH3 (IMP dehydrogenase): acts upstream of or within, IDA PMID:11681208
- MET6 (5-methyltetrahydropteroyltriglutamate-homocysteine S-methyltransferase): acts upstream of or within, IDA PMID:11681208
- MP65 (putative family 17 glucosidase): acts upstream of or within, IDA PMID:8698482; IDA PMID:11349037
- PGK1 (phosphoglycerate kinase): acts upstream of or within, IDA PMID:11681208
- SAP1 (aspartyl protease SAP1): acts upstream of or within, IDA PMID:20713630; IDA PMID:11506465
- SAP2 (Sap2p): acts upstream of or within, IDA PMID:20713630
- SAP3 (aspartyl protease SAP3): acts upstream of or within, IDA PMID:20713630
- SAP4 (Sap4p): acts upstream of or within, IMP PMID:21540243
- SAP6 (aspartyl protease SAP6): acts upstream of or within, IDA PMID:20713630; IDA PMID:11506465; IMP PMID:21540243
- SSB1 (Hsp70 family ATPase): acts upstream of or within, IDA PMID:11681208
- TDH3 (glyceraldehyde-3-phosphate dehydrogenase (phosphorylating)): acts upstream of or within, IDA PMID:11681208
- TPI1 (triose-phosphate isomerase): acts upstream of or within, IDA PMID:11681208

Further genes annotated to more specific terms (22):
- NMD5 (Nmd5p)
- CMI1
- CPH1 (homeodomain family transcription factor)
- SSK1 (mitogen-activated protein kinase kinase kinase)
- SIR2 (Sir2p)
- SSD1 (mRNA-binding translational repressor)
- PRA1 (Pra1p)
- EFG1 (KilA-N domain-containing central transcriptional regulator EFG1)
- ARP2 (actin-related protein 2)
- CAP1 (DNA-binding transcription factor)
- VPS11 (tethering complex subunit)
- GPR1 (Gpr1p)
- SOD4 (Sod4p)
- NCE103 (carbonate dehydratase)
- CYR1 (adenylate cyclase)
- SAP9 (aspartyl protease)
- SCH9 (serine/threonine protein kinase)
- RIM101 (alkaline-responsive transcriptional regulator)
- PHO84 (phosphate transporter)
- SOD5 (Sod5p)
- RCA1 (Rca1p)
- BST1

GO term: symbiont-mediated perturbation of host immune response
A process in which a symbiont alters or subverts the immune response of the host organism; the immune response is any immune system process that functions in the calibrated response of an organism to a potential internal or invasive threat. The host is defined as the larger of the organisms involved in a symbiotic interaction.
Identifier: GO:0052553
Synonyms: modulation by symbiont of host immune response; perturbation of host immune response
Parent terms: is a symbiont-mediated perturbation of host defense response
Child terms with annotated genes: symbiont-mediated evasion of host immune response (13); symbiont-mediated perturbation of host T-cell mediated immune response (2); symbiont-mediated perturbation of host innate immune response (9); symbiont-mediated suppression of host immune response (3)
